GO term: glial cell projection elongation
Species: Xenopus tropicalis
Database: Gene Ontology annotations
Description: The process of creating an elongation or projection from a glial cell.
Identifier: GO:0106091
Parent terms: is a cell projection morphogenesis; part of glial cell development
Aspect: biological process
Evidence codes: IBA biological aspect of ancestor

Genes annotated directly (1):
- cspg5 (chondroitin sulfate proteoglycan 5): involved in, IBA
